Organism: Homo sapiens
Source: Harmonizome dataset CCLE Cell Line Gene Mutation Profiles
Set type: cell line
Association: gene-cell line associations by mutation of gene in cell line
Measurement: gene mutation by hybrid capture sequencing

Genes (103):
- AAK1 (AP2 associated kinase 1)
- ACACA (acetyl-CoA carboxylase alpha)
- ACVR1C (activin A receptor type 1C)
- ADAM17 (ADAM metallopeptidase domain 17)
- ADAM28 (ADAM metallopeptidase domain 28)
- ADGRG4 (adhesion G protein-coupled receptor G4)
- AFF4 (ALF transcription elongation factor 4)
- AKAP12 (A-kinase anchoring protein 12)
- ALPK2 (alpha kinase 2)
- ASPH (aspartate beta-hydroxylase)
- ASTN1 (astrotactin 1)
- AURKA (aurora kinase A)
- BCR (BCR activator of RhoGEF and GTPase)
- BTG1 (BTG anti-proliferation factor 1)
- CASP1 (caspase 1)
- CDK11B (cyclin dependent kinase 11B)
- CEP43 (centrosomal protein 43)
- CLTCL1 (clathrin heavy chain like 1)
- COQ8A (coenzyme Q8A)
- CPNE5 (copine 5)
- CREB3L2 (cAMP responsive element binding protein 3 like 2)
- CTBP2 (C-terminal binding protein 2)
- CTTN (cortactin)
- DACH1 (dachshund family transcription factor 1)
- DDR2 (discoidin domain receptor tyrosine kinase 2)
- DNMT3B (DNA methyltransferase 3 beta)
- EDN1 (endothelin 1)
- EIF4E (eukaryotic translation initiation factor 4E)
- EPHA10 (EPH receptor A10)
- EPHA3 (EPH receptor A3)
- EPHA6 (EPH receptor A6)
- ERBB2 (erb-b2 receptor tyrosine kinase 2)
- FBN2 (fibrillin 2)
- FER (FER tyrosine kinase)
- FLI1 (Fli-1 proto-oncogene, ETS transcription factor)
- FN1 (fibronectin 1)
- FSCB (fibrous sheath CABYR binding protein)
- GCNT2 (glucosaminyl (N-acetyl) transferase 2 (I blood group))
- GRIA3 (glutamate ionotropic receptor AMPA type subunit 3)
- GUCY2C (guanylate cyclase 2C)
- HIF1A (hypoxia inducible factor 1 subunit alpha)
- HNF1A (HNF1 homeobox A)
- IL6ST (interleukin 6 cytokine family signal transducer)
- ILK (integrin linked kinase)
- ITGB1 (integrin subunit beta 1)
- ITPR2 (inositol 1,4,5-trisphosphate receptor type 2)
- KDR (kinase insert domain receptor)
- KLK7 (kallikrein related peptidase 7)
- KPNA5 (karyopherin subunit alpha 5)
- MAML3 (mastermind like transcriptional coactivator 3)
- MAP2K2 (mitogen-activated protein kinase kinase 2)
- MAP3K1 (mitogen-activated protein kinase kinase kinase 1)
- MAP3K14 (mitogen-activated protein kinase kinase kinase 14)
- MECOM (MDS1 and EVI1 complex locus)
- MLLT6 (MLLT6, PHD finger containing)
- NCAM1 (neural cell adhesion molecule 1)
- NCOA1 (nuclear receptor coactivator 1)
- NCOA2 (nuclear receptor coactivator 2)
- NCOA3 (nuclear receptor coactivator 3)
- NF1 (neurofibromin 1)
- NFKB1 (nuclear factor kappa B subunit 1)
- NOTCH1 (notch receptor 1)
- NPM1 (nucleophosmin 1)
- NPR1 (natriuretic peptide receptor 1)
- NR1H2 (nuclear receptor subfamily 1 group H member 2)
- NTRK1 (neurotrophic receptor tyrosine kinase 1)
- NUP98 (nucleoporin 98 and 96 precursor)
- PAX3 (paired box 3)
- PBX1 (PBX homeobox 1)
- PDE4DIP (phosphodiesterase 4D interacting protein)
- PDK4 (pyruvate dehydrogenase kinase 4)
- PHIP (PHIP subunit of CUL4-Ring ligase complex)
- PIK3C2G (phosphatidylinositol-4-phosphate 3-kinase catalytic subunit type 2 gamma)
- PKHD1 (PKHD1 ciliary IPT domain containing fibrocystin/polyductin)
- PKN2 (protein kinase N2)
- POU5F1 (POU class 5 homeobox 1)
- PRKDC (protein kinase, DNA-activated, catalytic subunit)
- PRKG2 (protein kinase cGMP-dependent 2)
- RASGRF1 (Ras protein specific guanine nucleotide releasing factor 1)
- RB1 (RB transcriptional corepressor 1)
- RBL1 (RB transcriptional corepressor like 1)
- RECQL4 (RecQ like helicase 4)
- RIF1 (replication timing regulatory factor 1)
- RNF130 (ring finger protein 130)
- RPS6KA5 (ribosomal protein S6 kinase A5)
- SDHC (succinate dehydrogenase complex subunit C)
- SLC22A3 (solute carrier family 22 member 3)
- SS18 (SS18 subunit of BAF chromatin remodeling complex)
- STK31 (serine/threonine kinase 31)
- TCF12 (transcription factor 12)
- TCF21 (transcription factor 21)
- TEC (tec protein tyrosine kinase)
- THRAP3 (thyroid hormone receptor associated protein 3)
- TMEM123 (transmembrane protein 123)
- TP63 (tumor protein p63)
- TRPS1 (transcriptional repressor GATA binding 1)
- TTBK1 (tau tubulin kinase 1)
- TTN (titin)
- UBE3B (ubiquitin protein ligase E3B)
- VEGFC (vascular endothelial growth factor C)
- ZFYVE9 (zinc finger FYVE-type containing 9)
- ZNF217 (zinc finger protein 217)
- ZNF331 (zinc finger protein 331)

Gene list: NCIH82
